transcription corepressor binding
Macaca mulatta, Gene Ontology annotations

Binding to a transcription corepressor, a protein involved in negative regulation of transcription via protein-protein interactions with transcription factors and other proteins that negatively regulate transcription. Transcription corepressors do not bind DNA directly, but rather mediate protein-protein interactions between repressing transcription factors and the basal transcription machinery.

Identifier: GO:0001222
Parent terms: is a transcription coregulator binding
Aspect: molecular function
Evidence codes: IBA biological aspect of ancestor; IEA electronic annotation

Genes annotated directly (3):
- PER3 (period circadian regulator 3): enables, IBA
- FAM89B (family with sequence similarity 89 member B): enables, IBA; IEA
- PER2 (period circadian regulator 2): enables, IBA

Genes annotated directly: enables, IEA (38):
ELOB EED EHMT2 TCF7L2 PHF12 HIF1A NEK6 LEF1 MTF2 LCOR SIX3 HDAC6 HDAC3 RUNX3 ELOC EHMT1 SUZ12 SMAD4 ZBTB16 ETS1 PBX1 ZBTB7A NR1D1 HDAC5 STK36
SMAD3 CTNNB1 STAT1 PHF1 BCL6 RORA EZH2 CNOT2 CTBP1 THAP7 ZNF644 HDGF ESR1
